T cell differentiation
Canis lupus familiaris, Gene Ontology annotations

The process in which a precursor cell type acquires characteristics of a more mature T-cell. A T cell is a type of lymphocyte whose definin characteristic is the expression of a T cell receptor complex.

Identifier: GO:0030217
Synonyms: T lymphocyte differentiation; T-cell differentiation; T-lymphocyte differentiation
Parent terms: is a lymphocyte differentiation; is a T cell activation
Child terms with annotated genes: T cell differentiation involved in immune response (17); T cell lineage commitment (10); pro-T cell differentiation (1); T cell differentiation in thymus (11); extrathymic T cell differentiation (1); gamma-delta T cell differentiation (2); T cell selection (19); cytotoxic T cell differentiation (1); regulatory T cell differentiation (6); alpha-beta T cell differentiation (30); exhausted T cell differentiation (4)
Aspect: biological process
Evidence codes: IBA biological aspect of ancestor; IEA electronic annotation; ISS sequence or structural similarity

Genes annotated directly (4):
- CD4 (CD4 molecule): involved in, IEA; ISS PMID:1533274
- KIT (KIT proto-oncogene, receptor tyrosine kinase): involved in, ISS; IEA
- LCK (LCK proto-oncogene, Src family tyrosine kinase): involved in, IBA; IEA
- LEP (leptin): involved in, IEA; ISS

Genes annotated directly: involved in, IEA (14):
- PTPRC (protein tyrosine phosphatase receptor type C)
- RHOH (ras homolog family member H)
- JAG2 (jagged canonical Notch ligand 2)
- LEPR (leptin receptor)
- IKZF3 (IKAROS family zinc finger 3)
- CHD7 (chromodomain helicase DNA binding protein 7)
- LMBR1L (limb development membrane protein 1 like)
- SOX4 (SRY-box transcription factor 4)
- PRR7 (proline rich 7, synaptic)
- NFKBIZ (NFKB inhibitor zeta)
- LFNG (LFNG O-fucosylpeptide 3-beta-N-acetylglucosaminyltransferase)
- TRAF3IP2 (TRAF3 interacting protein 2)
- DLL4 (delta like canonical Notch ligand 4)
- KAT7 (lysine acetyltransferase 7)

Further genes annotated to more specific terms (51):
- CCR7 (C-C motif chemokine receptor 7)
- TMEM98 (transmembrane protein 98)
- CTSV (cathepsin V)
- GATA3 (GATA binding protein 3)
- CD28 (CD28 molecule)
- ITK (IL2 inducible T cell kinase)
- IL6 (interleukin 6)
- SCART1
- TOX (thymocyte selection associated high mobility group box)
- ZBTB7B (zinc finger and BTB domain containing 7B)
- BATF (basic leucine zipper ATF-like transcription factor)
- THEMIS (thymocyte selection associated)
- USP44 (ubiquitin specific peptidase 44)
- A0A8I3P6P0
- PDP2 (pyruvate dehydrogenase phosphatase catalytic subunit 2)
- SPI1 (Spi-1 proto-oncogene)
- TNFSF8 (TNF superfamily member 8)
- CD3G (CD3 gamma subunit of T-cell receptor complex)
- MTOR (mechanistic target of rapamycin kinase)
- TGFB1 (transforming growth factor beta 1)
- ATF2 (activating transcription factor 2)
- LY9 (lymphocyte antigen 9)
- ICOS (inducible T cell costimulator)
- IL12B (interleukin 12B)
- STAT4 (signal transducer and activator of transcription 4)
- MEN1 (menin 1)
- GPR183 (G protein-coupled receptor 183)
- CD3E (CD3 epsilon subunit of T-cell receptor complex)
- KMT2A (lysine methyltransferase 2A)
- ZFP36L1 (ZFP36 ring finger protein like 1)
- CD8A (CD8 subunit alpha)
- ZBTB46 (zinc finger and BTB domain containing 46)
- FADD (Fas associated via death domain)
- AIRE (autoimmune regulator)
- FOXP3 (forkhead box P3)
- ZAP70 (zeta chain of T cell receptor associated protein kinase 70)
- FCER1G (Fc epsilon receptor Ig)
- IL21 (interleukin 21)
- ASCL2 (achaete-scute family bHLH transcription factor 2)
- CD3D (CD3 delta subunit of T-cell receptor complex)
- TBX21 (T-box transcription factor 21)
- GLI3 (GLI family zinc finger 3)
- FOXN1 (forkhead box N1)
- A0A8I3Q4C9
- HMGB1 (high mobility group box 1)
- ENTPD7 (ectonucleoside triphosphate diphosphohydrolase 7)
- SEMA4A (semaphorin 4A)
- RAG1 (recombination activating 1)
- RSAD2 (radical S-adenosyl methionine domain containing 2)
- EOMES (eomesodermin)
- ANXA1 (annexin A1)
